Organism: Homo sapiens
Source: Enrichr library DisGeNET
Set type: genes associated with a disease
Resource: https://www.disgenet.org

Genes (17):
ADGRG6, CALM1, CALM2, CALM3, CELSR2, CHD7, ESR1, GHR, IL1B, LBX1, MIR10B, MIR15B, MIR21, PAX1, POC5, PTK7, SNTG1

Gene set: Idiopathic scoliosis
